Organism: Mus musculus
Source: Alliance of Genome Resources disease annotations
Evidence codes: IEA electronic annotation

Associated genes (1):
- Glb1 (galactosidase, beta 1): implicated via orthology, IEA based on GLB1 (Hsa)

Disease: GM1 gangliosidosis type 1
A GM1 gangliosidosis that is characterized by rapid psychomotor deterioration beginning within 6 months of birth, generalized central nervous system involvement, hepatosplenomegaly, facial dysmorphism, macular cherry-red spots, skeletal dysplasia, and early death.
Identifier: DOID:0080502
Synonyms: generalized GM1 gangliosidosis, infantile form; generalized GM1 gangliosidosis, type 1; generalized GM1 gangliosidosis, type I; GM1G1; GM1-gangliosidoses type I; GM1-gangliosidosis type I
Parent terms: is a heart disease; is a GM1 gangliosidosis
